# PMC6812029-mmc1.docx-7-ASH1L ASH1L

Organism: Homo sapiens
Source: Enrichr library Rummagene transcription factors
Set type: gene sets mined from supplementary tables of open-access papers
Resource: https://rummagene.com/

Genes (29):
KMT2C, NSD1, EHMT1, PRDM9, PRDM6, KMT2A, KMT5A, SMYD2, SETD7, KMT2E, SETDB1, CAMKMT, EHMT2, SETMAR, SUV39H1, SETD1A, EZH2, SMYD3, PRDM7, KMT2B, SUV39H2, DOT1L, SETDB2, KMT2D, PRDM2,
SETD1B, EZH1, SETD3, SETD2

Study: PMC6812029
